# StemCell_Medjkane04_23genes

Organism: Homo sapiens
Source: GeneSigDB
Tissue: Stem Cell
Study organism: Human
Platform: affy_U133A
Source paper: PMID 15150092, Table11

Table 1. Classification of genes down-regulated by HA-INI1. List of genes down-regulated during time course induction of hSNF5/INI1. Genes are classified by groups of functional activity. a Cluster to which the gene belongs. b GenBank accession number. c Fold changes of gene expression level across the time course.

Genes (21):
CCNA2, CDC6, CDC7, CDK1, CDT1, CENPA, CENPE, DHFR, E2F1, GMNN, KIF11, KIF23, MCM10, MCM2, MCM5, PLK4, PTMS, RAD54B, RFC3, SMC4, TFDP1
